Set: Dermal eccrine cylindroma
Species: Homo sapiens
Database: Enrichr library Rare Diseases AutoRIF ARCHS4 Predictions
Set type: genes associated with a disease
Resource: https://amp.pharm.mssm.edu/geneshot/

Genes (200):
PTPRC, JAK3, OGFR, NCF2, AMPD3, TCIRG1, NCKAP1L, RAC2, GRK2, TYMP, MAN2B1, PIK3R5, APOL6, GRK6, PRKCD, ICAM1, PML, TNIP1, NLRC5, RIN3, ELL, BCL3, EPSTI1, EML3, CTSS,
SMAP2, LRCH4, PARVG, TNFRSF14, ISG20, SUN2, LYN, DHX58, TRIM25, SAMD9, ARHGAP45, UNC93B1, MYO9B, IRF9, EHBP1L1, IKZF1, TNFAIP2, APOL3, MVP, FURIN, NINJ1, AP5B1, CYTH4, VASP, KLF13,
IL17RA, HLA-E, CDC42SE1, IRF5, MBD2, CASP4, HLA-B, PILRA, ADCY7, MYO1G, MAPKAPK2, WAS, GRAMD1A, PTPN1, DENND1C, GPSM3, GNAI2, CD274, OSCAR, ZNFX1, ADAR, SHKBP1, RASSF5, IL15RA, N4BP1,
KHNYN, RELB, MGAT1, RAB35, ACTR3, CORO1A, PPM1M, TMC6, RIPK1, PLCB2, RHOG, PIM3, GAK, TMEM127, RELT, ETS1, NFKB1, CD4, STAT5A, TAP1, GMIP, MLLT6, UNC13D, STXBP2, HCK,
NBEAL2, OAS2, SOCS1, DTX3L, KDM2A, LILRB2, STAT6, ARHGAP4, EFHD2, RUNX3, TRIM22, CSK, HCLS1, DOCK8, ELF4, RNF19B, CD53, SBNO2, ARRB2, LITAF, TGFB1, TICAM1, PIK3AP1, LCP1, ARHGAP30,
IL4R, VAV1, PRKCH, STX11, FOSL2, ADORA2A, ARHGEF2, IL10RA, LCP2, WIPF1, SLC15A3, SH3BP1, TMC8, DENND4B, PARP14, TEP1, ADAM8, PPP1R18, LGALS9, NFKB2, CCR5, ZC3H12A, EHD1, HELZ2, ADGRE5,
DNM2, ARHGAP27, GPR132, SEPTIN9, RNF213, NOD2, ISY1-RAB43, APBB1IP, ARHGEF1, PARP10, FMNL1, TRAPPC10, TLR2, TNFRSF1B, MSN, ANXA11, LAPTM5, PIK3CD, WDR1, CMTR1, TNFAIP8, AKNA, PTPN6, TRAF1, SQOR,
LILRB3, TYK2, THEMIS2, ARID5A, FBRS, DOCK2, RPS6KA1, CRTC2, SIPA1, CD48, CYTH1, PPP6R1, RAPGEF1, MX2, IRF1, ABCC1, HLA-A, GBP2, PARP12, CHST11, TBC1D2B, ARAP1, TLN1, SMCR8, RASAL3
